Organism: Homo sapiens
Source: Harmonizome dataset DGIdb Drug Targets 2026
Set type: drug
Association: protein-drug associations by data aggregation and curation
Measurement: association by data aggregation

Genes (82):
CRISPLD2, UBR1, SDS, TSC22D3, MT1F, FABP1, ACTC1, KRT19, S100A10, SFTPA1, HYAL2, CHKA, TEAD1, DPEP1, JUNB, IRS2, THRSP, PYGL, TJP1, BCL2L11, VCAM1, CDH17, CARTPT, SAG, PZP,
TDO2, IGFBP1, SI, TGFBR3, CD86, CHAT, DOK5, BMP7, RPS19, SOAT1, NPPC, GATA3, CCL17, HSPA8, NR5A1, FOLR1, LIF, ANXA1, APOB, GGT1, F9, TG, F2RL1, TYMS, UGT1A1,
NR3C1, SERPINE1, CTNNB1, NRG1, PTH1R, RARA, RELA, VEGFA, GSTP1, BIRC5, SLC2A4, CDK4, GLS, PTGDR, HTR7, AGTR1, NR3C2, NTRK1, RET, JAK3, CDK2, ALK, CHRM3, KDR, SMAD3,
CYP2C9, CYP3A4, CYP2C19, NFE2L2, CYP1A2, CYP2D6, AR

Set: DEXAMETHASONE
A fluorinated steroid that is 9-fluoropregna-1,4-diene substituted by hydroxy groups at positions 11, 17 and 21, a methyl group at position 16 and oxo groups at positions 3 and 20. It is a synthetic member of the class of glucocorticoids. (Chemical Entities of Biological Interest Ontology, CHEBI_41879)
Link: https://dgidb.org/results?searchType=drug&searchTerms=DEXAMETHASONE
